Organism: Homo sapiens
Source: Harmonizome dataset Hub Proteins Protein-Protein Interactions
Set type: hub protein
Association: protein-hub protein associations from aggregated protein-protein interaction data
Measurement: association by data aggregation

Genes (122):
- ACTB (actin beta)
- ALDOA (aldolase, fructose-bisphosphate A)
- APP (amyloid beta precursor protein)
- ARL15 (ARF like GTPase 15)
- ARL8B (ARF like GTPase 8B)
- ARRB1 (arrestin beta 1)
- ASCL2 (achaete-scute family bHLH transcription factor 2)
- B4GALT1 (beta-1,4-galactosyltransferase 1)
- BMPR2 (bone morphogenetic protein receptor type 2)
- BRCA1 (BRCA1 DNA repair associated)
- C7orf25 (chromosome 7 open reading frame 25)
- CDK1 (cyclin dependent kinase 1)
- CEP41 (centrosomal protein 41)
- CHGB (chromogranin B)
- CHUK (component of inhibitor of nuclear factor kappa B kinase complex)
- CRIPT (CXXC repeat containing interactor of PDZ3 domain)
- DISC1 (DISC1 scaffold protein)
- DLEU1 (deleted in lymphocytic leukemia 1)
- DLST (dihydrolipoamide S-succinyltransferase)
- DPYSL2 (dihydropyrimidinase like 2)
- DYNLL1 (dynein light chain LC8-type 1)
- EGFR (epidermal growth factor receptor)
- ESR1 (estrogen receptor 1)
- FNBP1 (formin binding protein 1)
- GABARAP (GABA type A receptor-associated protein)
- GABARAPL1 (GABA type A receptor associated protein like 1)
- GABARAPL2 (GABA type A receptor associated protein like 2)
- GJA1 (gap junction protein alpha 1)
- GRB2 (growth factor receptor bound protein 2)
- GRM1 (glutamate metabotropic receptor 1)
- HDAC6 (histone deacetylase 6)
- HGS (hepatocyte growth factor-regulated tyrosine kinase substrate)
- HTT (huntingtin)
- IKBKB (inhibitor of nuclear factor kappa B kinase subunit beta)
- IKBKE (inhibitor of nuclear factor kappa B kinase subunit epsilon)
- IKBKG (inhibitor of nuclear factor kappa B kinase regulatory subunit gamma)
- IL7R (interleukin 7 receptor)
- JUN (Jun proto-oncogene, AP-1 transcription factor subunit)
- LAMA4 (laminin subunit alpha 4)
- MAP1A (microtubule associated protein 1A)
- MAP1LC3A (microtubule associated protein 1 light chain 3 alpha)
- MAP1LC3B (microtubule associated protein 1 light chain 3 beta)
- MAP3K1 (mitogen-activated protein kinase kinase kinase 1)
- MAP3K10 (mitogen-activated protein kinase kinase kinase 10)
- MAP3K14 (mitogen-activated protein kinase kinase kinase 14)
- MAP3K3 (mitogen-activated protein kinase kinase kinase 3)
- MAP3K7 (mitogen-activated protein kinase kinase kinase 7)
- MAP3K8 (mitogen-activated protein kinase kinase kinase 8)
- MAP4 (microtubule associated protein 4)
- MAP6 (microtubule associated protein 6)
- MAPT (microtubule associated protein tau)
- MARK4 (microtubule affinity regulating kinase 4)
- MDM2 (MDM2 proto-oncogene)
- MRGBP (MRG domain binding protein)
- MX1 (MX dynamin like GTPase 1)
- MYSM1 (Myb like, SWIRM and MPN domains 1)
- NCALD (neurocalcin delta)
- NCOA6 (nuclear receptor coactivator 6)
- NDUFAF1 (NADH:ubiquinone oxidoreductase complex assembly factor 1)
- NFKB1 (nuclear factor kappa B subunit 1)
- NFKB2 (nuclear factor kappa B subunit 2)
- NFKBIA (NFKB inhibitor alpha)
- NFKBIB (NFKB inhibitor beta)
- NFKBIE (NFKB inhibitor epsilon)
- NPHP1 (nephrocystin 1)
- PAFAH1B3 (platelet activating factor acetylhydrolase 1b catalytic subunit 3)
- PFDN4 (prefoldin subunit 4)
- PLK1 (polo like kinase 1)
- POLH (DNA polymerase eta)
- PPARG (peroxisome proliferator activated receptor gamma)
- PRKN (parkin RBR E3 ubiquitin protein ligase)
- PSMD11 (proteasome 26S subunit, non-ATPase 11)
- PSME1 (proteasome activator subunit 1)
- PSTPIP1 (proline-serine-threonine phosphatase interacting protein 1)
- PTPRS (protein tyrosine phosphatase receptor type S)
- RAB8B (RAB8B, member RAS oncogene family)
- RABAC1 (Rab acceptor 1)
- RACK1 (receptor for activated C kinase 1)
- RASSF1 (Ras association domain family member 1)
- RBBP5 (RB binding protein 5, histone lysine methyltransferase complex subunit)
- REL (REL proto-oncogene, NF-kB subunit)
- RELA (RELA proto-oncogene, NF-kB subunit)
- RELB (RELB proto-oncogene, NF-kB subunit)
- RIC8A (RIC8 guanine nucleotide exchange factor A)
- RICTOR (RPTOR independent companion of MTOR complex 2)
- RIPK1 (receptor interacting serine/threonine kinase 1)
- RIPK2 (receptor interacting serine/threonine kinase 2)
- RIPK3 (receptor interacting serine/threonine kinase 3)
- RPA2 (replication protein A2)
- RPLP1 (ribosomal protein lateral stalk subunit P1)
- SAT1 (spermidine/spermine N1-acetyltransferase 1)
- SDC3 (syndecan 3)
- SERPINB9 (serpin family B member 9)
- SIRT2 (sirtuin 2)
- SMC3 (structural maintenance of chromosomes 3)
- STAU1 (staufen double-stranded RNA binding protein 1)
- SUMO2 (small ubiquitin like modifier 2)
- SYT9 (synaptotagmin 9)
- TAB1 (TGF-beta activated kinase 1 (MAP3K7) binding protein 1)
- TAB2 (TGF-beta activated kinase 1 (MAP3K7) binding protein 2)
- TAOK2 (TAO kinase 2)
- TBCD (tubulin folding cofactor D)
- TBK1 (TANK binding kinase 1)
- TGM2 (transglutaminase 2)
- TJP1 (tight junction protein 1)
- TK1 (thymidine kinase 1)
- TNFRSF1A (TNF receptor superfamily member 1A)
- TNFRSF1B (TNF receptor superfamily member 1B)
- TRADD (TNFRSF1A associated via death domain)
- TRAF1 (TNF receptor associated factor 1)
- TRAF2 (TNF receptor associated factor 2)
- TRAF6 (TNF receptor associated factor 6)
- TSGA10 (testis specific 10)
- TTBK1 (tau tubulin kinase 1)
- TTK (TTK protein kinase)
- TUBA1A (tubulin alpha 1a)
- VAV1 (vav guanine nucleotide exchange factor 1)
- YWHAB (tyrosine 3-monooxygenase/tryptophan 5-monooxygenase activation protein beta)
- YWHAE (tyrosine 3-monooxygenase/tryptophan 5-monooxygenase activation protein epsilon)
- YWHAG (tyrosine 3-monooxygenase/tryptophan 5-monooxygenase activation protein gamma)
- YWHAZ (tyrosine 3-monooxygenase/tryptophan 5-monooxygenase activation protein zeta)
- ZAP70 (zeta chain of T cell receptor associated protein kinase 70)

Set: TUBB
tubulin, beta class I. This gene encodes a beta tubulin protein. This protein forms a dimer with alpha tubulin and acts as a structural component of microtubules. Mutations in this gene cause cortical dysplasia, complex, with other brain malformations 6. Alternative splicing results in multiple splice variants. There are multiple pseudogenes for this gene on chromosomes 1, 6, 7, 8, 9, and 13. [provided by RefSeq, Jun 2014] (NCBI Entrez Gene Database, 203068)
Link: http://www.ncbi.nlm.nih.gov/gene/203068
